Gene list: H3K27ac_Brain Mid Frontal Lobe
Species: Homo sapiens
Database: Harmonizome dataset Roadmap Epigenomics Histone Modification Site Profiles
Set type: histone modification site profile
Association: gene-histone modification site profile associations by modification of histone near gene in cell or tissue
Measurement: histone DNA-binding by ChIP-seq

Genes (2477):
TIMELESS, ZNF710, MIR2110, CDKN3, DNAJC7, RBFA, FUT8, ECHDC1, ZNF271P, KRIT1, ZNF624, AIDA, NABP1, NOP58, PLAG1, MELK, SELENOI, VIRMA, XAB2, FAM86C2P, EIF4A1, NINJ2, HAUS2, POLD3, TM2D1,
LACTB, CEP135, DENND6B, KCTD20, EGFEM1P, CSF3R, GPRC5A, SANBR, ESR2, LOC647323, C1orf74, HCG18, RGS2, TUBG1, MEAF6, PCNP, DHX57, EZH2, USP13, METAP2, KCNH8, SMAP1, ARID3B, MPZL3, EIF3F,
USP10, DDX52, ZCCHC7, DHX35, FBXO8, BET1, INTS6, AGPAT2, DERA, RFC4, EIF2B5, CDKN2B, HCG4, SPATS2, SPATA6L, BBOF1, PRRC1, RTCB, ADAM23, PDE7B, ATOH7, ARID5B, ZCCHC8, FLJ41941, EMX2OS,
ERICH3, TAF5, GSPT2, SKAP2, GALNT13, ZNF550, MSH2, BFAR, NUP155, ZRSR2, ANKHD1-EIF4EBP3, EFCAB13, PPP2R3C, FIRRM, CENPK, CHEK1, CKLF-CMTM1, RAMAC, PSPH, ACADSB, ATG14, LYPD6, PGAM1, NDUFV1, RTN4IP1,
SLX4, SMTNL2, ST20, PPP2R5E, RPGR, NUDT16, PRPS1, KLHL23, CBL, CAPNS1, TTC12, SCO1, GORAB, DNAJC25, EME2, EGR2, ZNF707, ANKRD16, DCP1A, ZNF222, TMA16, PRKCI, AHI1, TOX4, DRAM2,
CSTF1, PIAS2, ZC2HC1A, SPAG5, NDC1, ANLN, ZIK1, ENOPH1, FGL2, PACS1, MTMR6, SEC24D, H2BC5, MTX3, CXADR, MYO3B, C4orf33, CMPK1, OSTC, ZNF221, TOMM70, TBC1D31, CPLANE2, USP12, ZNF776,
SLC1A7, CLSTN2, SMC4, SLC25A23, ZNF594, DNAJC13, CENPBD1P, NOL11, KIAA0586, SKA1, NUP160, HOMER1, ELAVL3, GMPR, MIR802, WDR4, IL10RA, RIC3, ANKRD42, ADAM22, AMDHD1, NAALAD2, DCUN1D1, MEMO1, NOD2,
WASH2P, STX17, ABL1, ANKRD37, GATM, ZNF487, HNRNPDL, FGFR1, ZNF841, CDCA4, SNRPF, EFNA5, ATP6V1A, LINC03042, FAM76A, C15orf62, EEF1AKMT1, ZNF84, C2orf42, MED13L, C1orf94, PSMD12, SPRTN, FANCE, SHANK3,
MIR5047, RMC1, COPS5, BHLHA15, MSRB3, THG1L, SPTSSB, MARK1, LSMEM1, ZBTB7C, HEMK1, PPFIA2, THRB, LARP7, PPP1R42, COPB1, HOMER3, SYDE2, GSTO2, LOC100506472, PCGF3, LAMTOR3, ZNF106, VTI1A, MRPS30,
TRMT2B, EBP, SLC49A3, MTIF3, ZDHHC15, AP2A2, JUN, GPR161, GOLT1B, ARL15, CCDC117, MIR4453, LINC00339, YPEL1, GBGT1, DHRS4L1, FAM50B, TSEN2, POLQ, LARGE1, ZNF615, UBQLN1, CCDC121, IPMK, LOC389705,
SNORD58C, KTN1-AS1, ZNF559, ZNF611, PIN4, ZNF584, TIMM13, ISY1-RAB43, MAP3K4, GPR19, RB1, ELMOD2, IQCB1, PTBP3, ZNF470, SNX29, NIT1, SCARNA17, MGA, SNORA63, USP16, ZNF30, NSRP1, CCDC25, LINC02872,
SRRT, TMX2, WASHC2C, KDM1A, LAS1L, ZPR1, PALM2AKAP2, OIP5, COX16, RASSF7, AP1S2, USP1, ACP6, TYK2, MIS18BP1, XKR9, ST20-MTHFS, FBXO38, SNORD37, RPF1, SNRNP48, NRAS, GAS1, MYOM1, CLTA,
LNP1, JMJD1C, MVB12A, TACR1, HIF1AN, CCDC170, ABHD3, ANAPC4, TSPYL2, TEC, TSC22D3, MIR4513, NUDT9, TBCA, KRR1, INPP5K, ZNF33A, ZNF69, OSBPL10, PGD, AASS, APBA2, LOC100379224, NEU1, MTERF1,
CCT6B, GALNT11, KCNIP4, ZNF674, XYLB, LRRC57, DHX30, GCC2, ADAM12, CECR3, ASPRV1, TOR1A, ME1, EPB41L5, PTPRT, FIP1L1, DDX31, TAF1B, PLIN2, ARIH1, ZNF572, OLA1, TMEM171, WBP11, MAF1,
KIF20B, C2orf15, GCSH, CC2D2B, N4BP2L1, ZNF100, LINC00265, SLC6A11, AASDHPPT, DYNLT3, RAB4B, DDX60L, EHF, C12orf60, CLTC, GTF2H3, MIR4536-1, GMPS, TRMT10A, ATP5PF, KANK1, ZNF607, ZNF677, LOC646762, FSD1,
IRAK4, PLAAT5, PRND, CFAP20DC, WWTR1-AS1, NSD1, SLC8A1, OTOS, ODC1, MICU1, UTP3, OLFML2A, NLRP14, SLC25A46, USP53, ZNF511, ZFP37, KIF15, PRKCSH, SGCE, ADD2, FCGRT, CCNB1, WDR75, CFL1P1,
FAF2, SLC35D4, INO80D, IGBP1, DYNC2I2, LRIF1, SLC30A1, ID2, SRP54, TRAM1L1, MIR1287, UBAP1, CIB1, SEMA3C, USP34, LONRF2, NUDT12, BICC1, MIOS, MYEF2, H2BC10, MDFI, BDNF-AS, TPRG1L, CAPRIN2,
UFL1, ANKRD13C-DT, SLC30A6, FAM78B, HS2ST1, CSRP2, DDX55, SLC1A2, SOS2, SAR1B, POPDC1-AS1, PRKACB, SLC25A16, TUBGCP2, RPL22, DEPDC1B, TAB3, UGGT1, MIGA1, JPX, LAMB2, HBS1L, SERPINE2, MYCNOS, LRRC40,
GART, POC5, KBTBD3, HDAC9, PRKAA1, PHF13, SUPT7L, ZNF18, FAIM, LINC02817, SUPT20H, ZNF793, ERICH1, TMEM139, MCCC2, DNAJC17, PCDH19, MAST1, NEFL, SDF2L1, ANGPT2, TBK1, BCAS3, TDRP, TMEM263,
FNBP4, PRPF31, P4HA1, VPS50, CBX8, LOC100129518, PFKM, GALNTL6, ZNF440, C16orf46, CDC37L1, PPP1R13B, PEBP4, CHM, ARMC7, DCDC1, TTTY15, PTPRO, MIR4323, MIR4499, UMPS, RDH10, RAVER1, OMA1, DLEU7,
FBXO7, TIMCC, ADRM1, PPHLN1, WDR19, ZNF763, INTS14, BECN1, PRMT9, COL11A1, USP8, PTER, CHD6, TMEM273, ZFP3, CHN2, LRTM1, SNORD69, SMDT1, ZSCAN30, PDSS2, ZNF808, ECHS1, RAD1, FAM110C,
DHFR, PSMD10, R3HDM1, REXO4, SNORD45A, TNKS, CEP85L, RRAGB, FBXO45, EIF4E3, LOC100507373, KMT2C, IFI27L2, LPIN1, ZNF420, TIGD7, GALM, MARVELD1, MTFR1, KLHDC9, ABAT, AIMP1, RSL24D1, DRAM1, COX7A2,
ZNF92, FAM135A, SVIP, LRP6, SEPT5-GP1BB, ZNF254, NYAP2, FAM24B, PRRG2, BRIX1, COMMD10, PGM1, OLIG1, THAP10, CD47, EIF2AK4, APBA3, MIR3913-1, TCP11L1, ATP7A, CCDC28A, ADAT2, ST6GALNAC5, PPP1R14C, NOL9,
STRADB, C1GALT1C1, MIR4453HG, GSTM3, TAF2, SMIM10L2A, C11orf65, HAAO, ANKRD36B, HSF2, SPICE1, SLC20A1, DZANK1, HDX, LRRCC1, CXCL16, BIRC6, SGO2, P2RY13, ITGB1BP1, OPA1, ZNF738, CTXN2, ZFP69B, CTSH,
ING2, MYBL1, EMC9, FBXO48, ZNF711, ETAA1, C5orf34, RPS6KB1, FAM185A, CDR2, SSR4P1, CIC, ARMH1, BRWD1-AS1, FGD6, USP27X, ZNF10, TMF1, PAM, FBXL9P, JRK, NPTX2, PEX3, ACSF2, DAP3,
BRWD3, SEC22A, RPL37A, PLGRKT, TTF1, WWC2-AS2, CCDC146, RNPC3, LTBR, NOL8, ELK4, COG3, CYBRD1, UPF2, ZNF630, MAPKAPK5, APBA1, SOWAHC, FAM86EP, CDS1, STXBP4, VAV3, TRIM11, TEX9, DUSP1,
FAM201A, COL20A1, ZNF592, PDE1A, PPIH, PLEKHM1P1, BYSL, RTRAF, ACAT1, ALK, REEP6, H4C9, BZW2, OSGEPL1, CYP39A1, MGMT, SPART-AS1, NUDT21, TBC1D15, ZFX, KATNBL1, ZFAND6, CDH9, PDHA1, SUPT3H,
SYNJ2BP, CARF, THSD7A, BEX2, RAD17, ADGRF3, PSMC4, INPP5J, PSPC1, GALC, RFK, BLTP3A, PPP2R5D, SDE2, NOPCHAP1, ZNF366, CROT, RAP1GDS1, TAAR6, C1QB, STAU2, HYCC1, TMEM106B, PVT1, UBN2,
ICAM1, RAPGEF5, CCDC124, LOC100270746, CETN4P, PLSCR4, DMAC1, DKC1, QRSL1, POLR1F, DPH5, ZNF140, PUS7L, XRCC2, UBTD2, MIPEP, FAM91A1, ITSN1, WSB2, HAMP, RTL8A, CCSER1, FSTL5, SP110, GABRG3,
INPP5F, GDPGP1, DNTTIP2, KGD4, GNRHR2, ZNF300, SNX8, MIR4288, NT5M, FARSB, RMND5B, RNF20, CACUL1, LACTB2, AMOTL1, PHACTR4, TF, GLO1, DPY19L4, ZNF441, UQCR10, RNF180, HS6ST3, RNF32, AHI1-DT,
CCNE1, ANK1, CHI3L2, POLR1G, SNORA5C, LARS2, POLR1H, PAFAH1B1, CEP76, JCAD, PPIL2, ZMYND11, CWF19L1, TBCEL, LONRF1, SPATA17, BBS12, SCML1, RMND5A, PGM2L1, ERVK13-1, LOC100129620, ZBTB40, SETDB2, FBXO22,
KTN1, PAPOLA, CCT6A, ZNF527, TBL3, COL5A2, ZNF525, DUT, KIF13A, SCLY, SLC43A1, NUP153, RAD51C, ZNF165, ZNF512, MGP, ANXA7, MBIP, JPH2, LOC344967, MIS18A, ZNF616, PAWR, RGR, ULK2,
SENP1, GTF2B, MIR4787, AFTPH, KICS2, DENND2C, KCNS2, GPR148, NIPSNAP2, SENP7, PUS3, LSM5, NUDT1, TRNT1, BLM, GLRB, E2F5, MCM4, TRIM68, SEL1L3, CFAP70, ZNF670-ZNF695, PTP4A1, LIN9, GUF1,
ALG13, MTR, CORO2A, KCNE3, RWDD4, LOC100507250, NEXN, SLFN12, AMER1, NT5C3A, SKIC8, KCTD11, PRKCA, FAM151B, GLRX, ETFA, TAX1BP1, PBX3, HADHA, ACCS, STAM2, ERI1, DYNLT5, NKIRAS2, CENPE,
RNF38, SNAPC3, CDK19, PLK4, ZFP30, FAM219A, UBE2Q2P1, YIPF4, C6orf52, HENMT1, FBXO21, LOC644656, CACNA2D2, AATF, HMGXB3, RGS17, DAG1, GPATCH3, GUSB, VPS26A, PCDH8, RBM34, ANKRD49, LINC00574, SDK1,
PDCD2, GLI3, NDUFA12, CHSY3, ACBD5, TNFRSF10D, TMEM53, ZNF675, NPY5R, ZNF566, ZNF830, ERLEC1, BICDL1, NBAS, USP14, TRIL, FAM222B, RPP30, MZT1, MBD5, ZNF529, ELP3, ZNF620, DERL2, NGEF,
SLC14A1, CYFIP1, ZGRF1, ZNF562, C1orf162, ABL2, PSMD6, MIR3907, RPS27L, RNF175, ZNF239, ZNF354C, KRT84, MRPS10, ETFDH, MCRIP1, LOC400940, RBM11, EPSTI1, CLK4, CDK8, BICD1, ADAMTS6, LINC02897, EXOSC8,
ZRANB3, DGKH, NRDC, GHITM, ADGRB3, INTS8, MEF2A, AGTRAP, CCDC181, TMEM126A, NANP, ZMYND15, TLL2, RSPH4A, TRIP4, DOCK3, MTIF2, EFNA3, NFIB, LATS1, MCMDC2, ZNF491, PEPD, DBF4B, HABP4,
MIR4784, MIR210, PRPF18, YARS1, TRIM21, RETREG3, ZNF214, RAP2C, GINS4, ARL1, IGFBP3, INTS10, PEX13, JAG2, ZC4H2, ZNF880, FBXL13, HCST, C12orf43, BHLHA9, MTMR14, MLLT11, LOC440434, QTRT1, HAR1B,
VTA1, TEAD2, HDAC6, RAB5A, SUGT1P3, SEPTIN10, PUDP, DDX60, RPL7L1, ZNF266, KLF8, APLF, WDR3, SLC38A9, PHF6, VWA8, CAGE1, FERRY3, USE1, VSIG10, AKR1A1, NOAZFP, GAL3ST4, LYSET, THAP9,
NUP107, ZNF155, RALB, ASB7, PALS1, ZNF573, PLEKHA8, FBXO40, SLCO5A1, TSNAXIP1, BTBD17, CTXN3, FUT7, MPHOSPH10, MCMBP, SHQ1, RBL1, ATG4A, YY1AP1, AHNAK, ORC2, MIR1915, KCNJ5-AS1, DDO, WDR93,
ENPP1, PCGF6, CAVIN2, CBX3P2, TRAPPC12, POLR3G, STK25, STT3B, WDSUB1, MIR4707, ZNF876P, ZNF300P1, B4GALNT4, INVS, MIA3, TNPO3, MAPKAPK5-AS1, TMEM45A, VPS13A, MRRF, ZMYM5, MRPL37, TOR1AIP2, SLC35A1, UBR5,
PAPOLG, TPRKB, URB1-DT, ZNF561, VEZT, HELLS, KCNK13, ERO1B, USP40, EXO1, GIN1, PRAG1, HEMK2, EIF2AK3, NRF1, IKZF5, ZNF107, FOLH1, MT1X, SHC4, GBP4, LOC100505715, NALF1, UQCC1, ZNF212,
EXO5, SULT1C4, JPH1, KIF27, PTENP1, LOC399815, ZNF343, SERGEF, CCNL2, C2CD3, CMTM6, NOM1, CLIC3, SPR, SLC25A21, KIAA1217, RBM7, LOC100288846, EPDR1, ANXA1, COPZ1, MTMR9, DNA2, UFM1, NOP10,
CDC42SE1, RBMS1, TRMT10B, H2AC15, DEF8, GET1, NUCB1, ACER3, CPZ, FRMD3, RBMX, ZNF133, CIMIP6, SAP130, PPME1, ZFTRAF1, ENTPD5, MRPL58, ATP13A2, ATRNL1, SNORA61, ARHGAP19-SLIT1, FDX1, SPIN3, ZIC1,
C5orf22, ZNF765, CYB5D1, MORC2, ZNF204P, RPL41, GK, CENPO, MGC72080, HES1, SMC1A, MRPL15, PDXDC2P-NPIPB14P, BICRAL, STK32B, DPM1, GOLGA5, NR2E1, SUSD3, PAN3-AS1, LETMD1, ZNF121, SLC39A6, SLC7A7, RPS6KA4,
LRRC28, PPWD1, C19orf44, NFRKB, SMIM15, GPR151, SMC3, EPB41L4A, UBE2B, OSMR, TMEM209, COL6A4P1, ZNF354B, TAF4B, TCEAL4, ZNF169, SERBP1, SBK1, DNTTIP1, LIN7C, CNEP1R1, ZNF284, ARL8B, ORC4, VMA21,
FERMT1, WDR45, NEMP1, CCM2L, ATP6V0A1, RIN1, NDUFB11, PHOSPHO2, RIOK1, ANAPC1, LGALS8-AS1, ABCD1, TUBD1, PRPF39, ZNF274, GPRIN3, ZNF800, RSRC1, TCEAL7, MBLAC2, DCUN1D5, KCNQ3, ZSWIM6, ZNF71, SH3PXD2A,
ALG10, COPG2, TRIM23, CD8A, HMGCL, SMIM43, MIR1248, CHCHD3, CKLF, UBE2R2, STT3A, HSD17B12, IST1, CIART, MIR3925, USP15, ZNF442, MED13, SPEF2, PNLDC1, COMMD5, ATP6V1D, XRN2, SNX14, ZNF83,
ANKRD17, ANKS1B, ARG2, SH3BGRL2, LCOR, MIB1, SPAST, SEPTIN7P2, MIR129-1, RBM25, DLEU2, CDH19, UCHL5, ABLIM2, FOS, CCNA1, SNRPC, SEC63, CD99L2, SYNJ2BP-COX16, THEM4, ENPP4, TSNAX, GHR, C11orf71,
BDKRB2, NDUFAF1, RAD51D, SLC60A2, AZIN1, ZUP1, SLC6A6, DTNB, RAD51, POC1A, CDC23, RALBP1, TSPAN12, SOX5, ANKHD1, C4orf46, SLC35E2A, SOX2, RNFT1, SPMIP4, SEPHS1, DEMA1, NARS2, ARFGAP1, CMAHP,
SPIDR, SUMO1, HVCN1, POU2AF3, HASPIN, IPO7, NKAIN3, USP9X, CLPX, RNF32-DT, ELP2, C8orf34, SAMD5, ZNF81, CTSC, RCCD1, TCEAL9, BST2, POLR2B, TRIP11, SLC26A2, ERAL1, IFTAP, TRIR, AP2M1,
FASTKD2, WDR12, DIAPH2, PDIA2, ST7-AS1, TRIM35, XIAP, CYP4X1, OTX1, FAM218A, GIPC1, SPAG5-AS1, CEP112, PTPRM, HSPA13, ZNF35, UBE2K, PATL1, ATP6V0E2, ZNF180, CATIP, FMR1, CXCL3, MYH14, CMC1,
ZNF804A, KCNMB4, ABHD5, ZC3HC1, ALKBH3, TRAPPC11, MAP9, SAMTOR, SERTM1, CNTLN, ZNF215, NUDT7, CHCHD6, KLHL42, TRPM2, C11orf68, LCORL, CSTPP1, TMEM64, SSBP1, ATRN, SPON1, ATG9B, SLC35B4, ZNF223,
SEC11A, MORN2, MCEE, UCHL3, TCF20, SLA, C3orf80, RAD54B, LRIG2, ATXN7L1, ZNF678, TMEM38B, PIGA, INPP4B, IFT57, SEC24A, SNORA14A, MRS2, ZNF460, STRADA, ZNRF2P2, NPTN, SOCS4, ABCA5, LGR5,
OXSR1, ZNF37BP, USP51, CLGN, RABAC1, INTS13, ATOSA, FKBP15, TRIAP1, LOC100289561, MTNAP1, RBM27, MIR4482, RECQL, WDR33, ZNF112, NME5, EFCAB6, CDKAL1, LARP1B, YAF2, UBE2T, KPNA2, NXN, PTGR1,
ABCB7, AKAP13, ZFPM2, SNORD100, PCNX4, PPP1R12B, ZNF701, RNF2, TASOR, SERINC4, GLMN, NUP35, XAF1, RAB28, PIH1D2, HERC3, FAXC, CEP44, ZNF761, PCCA, DCAF6, ALG8, ZNHIT6, ADAM33, SCFD2,
LOC728752, ADHFE1, CCNC, LSG1, RRP12, NOVA1, MARCHF8, C1RL, DMRT2, CCDC39, AK5, TMEM192, SLC31A1, CLCC1, TMEM170B, NFU1, ARRDC1, LINC01550, RNF166, SLC16A4, RAI14, AP3B2, CDK7, KCTD18, TP53TG1,
ZNF433, ICE2, TLR5, ZCCHC3, EPHA6, NUDT8, SLC4A4, DHDDS, ZBTB8B, EML4, LINC01465, BMERB1, TRIQK, MAP2, FBXL18, HGD, KLHL8, FRG1BP, KIF17, DCTN6, DOC2GP, ZNF568, SEC24C, CD83, ATAD5,
NPLOC4, FAM168B, FAM86FP, SLC67A2, TTC17, SLEAR, CCDC43, SLK, KDM7A, GDI1, SMPD3, BCL3, RAPGEF4, ARL4A, EIF4ENIF1, ZNF143, ZNF43, GRK4, PRKAR1B, LEPROT, CENATAC, PDGFRL, ZNF530, DNAJB6, PPP1CC,
ZNF780B, RNF216P1, BDP1, PURG, KNCN, RBM12B-AS1, ASAH2B, SASS6, ATP5MG, SLC35F1, C5orf24, UBLCP1, WNK1, NSMCE3, ILRUN, WDR43, ZMYM4, PIGB, CSTF2, RUNDC3B, CCDC138, TSPAN13, BRCA2, MGC2889, AGO4,
RIC8B, RERG, VPS13B, HNRNPA1L2, DDX18, NAA38, LOC100287846, HAUS4, KLHDC3, NAE1, SIGLEC9, BIN2, ZNF226, YAE1, CENPH, MYCBP, PANK1, VPS41, FITM2, LOC100134868, TMEM196, ARHGAP19, ATG2B, FBXW11, CCDC59,
FBXL17, ACTL6A, H2AC16, HACD1, EIF2B1, UBE2A, DCBLD1, RMND1, SLC40A1, SMG1, LOC100129316, PTGER1, LOC100129361, ZDHHC24, ZNF333, MYH7, SYBU, MARCHF1, MRPL3, TSPYL1, RABGAP1L, H2BC18, TPX2, CATSPERE, DKK1,
STAG1, ZFP64, AVEN, MBOAT2, ZNF317, HADHB, AQP6, TCAIM, IKBKB, ZNF846, SPEN-AS1, ICA1L, TMEM158, CTU2, SLC24A2, CFAP100, TRAPPC8, SNAPC1, RNF25, MTA3, LOXL1, PPIC, SENP5, GNG12, RBX1,
FANCI, TOPBP1, LOC148413, SLC16A1, LRGUK, EMSY, ANKRD6, FAM149A, LOC100130950, RBM43, RNF111, ZNF662, GMFB, MACROD1, SESTD1, CHST13, TRIP12, MRAP2, CBY1, ZNF391, ZNF559-ZNF177, ADPRM, KCNN2, SON, SERHL,
INO80, PAN3, PRKD1, FAM3C, LOC153684, TAFA5, MFAP3, FTCDNL1, SMG6, ACAA2, SMARCC2, METTL2B, SALL1, KCNA1, FGFR3, ENAH, SLC25A27, SELENOF, PKD2L1, ZNF571, SNRPE, RTTN, FKTN, BROX, KHDC1,
CAPRIN1, RBFOX2, NDUFA9, CDKL2, ANO5, MBTPS2, COMMD3, ITGBL1, ENTPD7, DSCC1, CTDSPL2, ZFC3H1, CAPZA1, NIPA2, SELPLG, FCRLA, KBTBD8, LOC100507346, TRNAU1AP, NKRF, IRAK1BP1, ZNF350, PIEZO2, ZNF577, TMEM50A,
PKN2, LRRC49, RIOK2, PXMP2, PDE3A, UXT, PLEKHA5, KDSR, NECAP1, SLC35G2, CHADL, SLC37A3, SETDB1, INTS15, APLP2, RFWD3, USPL1, NOL4, LZTFL1, PAK1IP1, FAM110A, NKAPD1, CAB39L, WDR35, SHISA5,
KDM5B, TMEM131, AP3S1, ZNF879, PRKN, CD2AP, SOAT1, DSE, ARMC10, DNAI1, FYTTD1, ELN, SF3B5, RBAK-RBAKDN, CPLANE1, EXOC8, CBFB, ASH1L, ZWINT, GALNT14, RAB4B-EGLN2, EIF1AY, PWP1, RNLS, USO1,
SIK2, DHX9, RASGRF1, NUPR1, PROS1, TRPC1, ZNF878, ARL3, ZXDB, LINC00526, TBC1D25, VPS4B, TMSB4Y, PTPA, ASCC2, MIR614, MLF1, QNG1, EXD2, GPR27, TESK1, MOCS2, ST7-OT4, UBE2L6, GIMAP4,
DENND1B, APPL1, UPF3B, GTF3C3, ZNF260, RAE1, RFX8, GTPBP10, VCF2, CWF19L2, ZNF845, ASXL2, WDR53, GXYLT1, PGM3, TSN, HEATR1, PIK3CA, TPI1P2, ADAMTS15, A2M, LOC441242, TTC28-AS1, FTL, NBR2,
FGF12, RRM2, CMPK2, SLC35E4, BOLA1, ZNF32, CYP2J2, SMYD2, TRMT13, TRAK2, TFG, MAN1A2, RAB39B, HAX1, GALNT3, OTULIN, SCAP, CEP192, MED6, HIGD2B, ZNF665, SFXN2, GLG1, NEMF, MANEA,
SIAH2, CNTNAP2, EBPL, DPYSL4, NTAN1, PDSS1, DNAJC24, GEMIN6, TTC21B, PSD3, UQCRFS1, ARHGAP12, MYH7B, TTC8, NOP14, CEP43, MTHFD2L, NCOA2, URB1, N4BP2, LYPD5, HYKK, ZNF815P, CYP7B1, PRDM11,
ATP8B1, SLC30A9, TRPC4, SCYL2, TIMM9, PGGT1B, CFAP91, THOC2, CAP2, SNTG1, SLC25A53, LAMTOR5, INPP4A, MTHFS, KIFAP3, ORC5, TMEM140, HDHD2, AIFM1, CFAP263, TAF9B, AFG3L1P, MIR193A, GFM2, VCF1,
MYCBP2, ZNF23, LPL, IFNGR1, RFC3, TRMT10C, EEF1AKMT2, KCND1, PBDC1, DRC1, SENP2, ACVR2A, ANKRD26, LOC339803, ZFAND4, BCAT2, ORC6, LOC100506474, C14orf93, ZNF860, ASB3, THADA, EDEM3, MFNG, LOC100131655,
NMT2, CARD8-AS1, UBAP2, FAM114A2, RAB6A, COMMD3-BMI1, ADAMTS3, FERMT2, FBXO47, DPH6, NDUFS4, SLC9B2, ACOT9, ZNF799, FAM171A1, SND1, CEP162, VDAC2, RUSC2, TMEM39A, DNAAF10, GPR83, GPATCH2, NSMCE1, H2BP1,
ZNF468, LIAS, TRAF7, APEX2, LOC100287015, MED17, GPD1, GRK5, FASTKD5, TMEM175, MIPOL1, CEP83, TUT4, RAB37, SNORD67, MTARC1, ZFP90, PLA2G4C, MRPL45, FNTA, VAMP7, C1D, CKMT2, ZNF235, RBM45,
SPMIP8, RAD51AP2, SNX24, CFAP206, RETREG2, PTRHD1, MRPS34, MBOAT1, MUL1, CCDC38, MAGEH1, HTR7, NFXL1, RPIA, GMCL1, MED18, TYW2, PMF1-BGLAP, AMFR, CHAC2, SOCS5, DYNC2LI1, ATP23, TRMT112, MRPS35,
NPPA-AS1, KPNA4, CACTIN-AS1, MKRN1, CFAP210, TBC1D19, RAP2B, CDC27, RELB, ZNF430, SBDSP1, ENO4, CECR7, DBX2, KIF20A, TTC36, EXTL2, NVL, BCAM, SEH1L, ZNF45, NUDT14, OPHN1, MRM2, UGDH,
MRPS21, SSR1, PPP1R26, TMEM37, TRRAP, TRANK1, ZNF225, UQCRB, PPP1R3E, IFT56, MSH3, SH3GL3, RBM10, FRMD4B, SRSF11, FRA10AC1, CEP152, PHF14, ANKRD10, OBI1, MFAP1, LOC644554, FAHD2A, COL1A2, ZNF670,
MTM1, LOC339874, DCAF4, FAM177A1, POM121, PAIP2, NGFR, KIAA0319, MCPH1, GNPNAT1, CHMP2B, DDX1, PHC1, GARRE1, MACROH2A2, NUCB2, DIS3, SPATA4, FANCD2, XPO7, FBXL20, PKIA, PLPP2, ZNF836, TET2,
ADAMTS19, RAB2B, HMGN5, RB1CC1, MTRF1, GOLGB1, LINC00473, CDA, LDAH, SREK1, HIBADH, GPN1, LOC284009, MEA1, SHF, SCPEP1, R3HCC1L, COG2, HTATSF1, ZNF443, NEIL2, CCDC66, ZNF24, PIK3C3, AQP4,
TMEM126B, LRBA, ITGB3BP, FAM24B-CUZD1, MIR4767, SMIM8, SLC35A3, ARL6, AGBL2, DPY19L2, PIM3, ZNF75A, LRRC55, LOC729506, ARF4, SLC26A4, LCLAT1, SUPT16H, MIR3913-2, ZNF234, ISY1, ANKRD13C, SLC24A3, AFG1L, GNPDA2,
ZNF382, MMS22L, RRN3, GMNN, EPM2A, SCRG1, MTRF1L, MRPS18A, BRMS1L, CXCL2, C1orf53, CRACR2A, NWD2, VPS8, CLEC1A, MEIS1, TRA2A, BLOC1S5-TXNDC5, ZNF321P, CFAP43, UTP18, FGF10, FAF1, KCNG3, RAD52,
EVA1C, SLC71A1, GOSR2, COMMD1, PLEKHA1, POLR3F, G2E3, SMU1, NUDCD1, SNORD76, PYROXD1, SIRT1, KIF22, BMS1, NAP1L3, ZBTB20, PDCD6IP, ANKIB1, SMYD3, H3-3B, SPTLC1, GPR176, OLFM3, SLFN5, POLE4,
CYP4V2, REXO2, TRIM44, KLHL38, CALR3, CIT, DEPDC1, UBOX5, ANXA5, STEAP3, M6PR, LPGAT1, FNBP1L, EMBP1, DET1, EIF5B, RPL15, DDX11, CASP8AP2, MGARP, RANBP10, RRAGA, GAR1, PCDHA4, SAP18,
COX11, EXOC7, NUP133, ARFGEF1, LINC00460, ZNF613, GGT5, SEPTIN7P9, UHRF2, SRSF8, EFCAB7, RBAK, TXN, EFNB3, GAK, SMARCA4, NEFM, TSG101, ZNF727, PSMD9, SNX3, SNORD75, PBK, C18ORF21, ZNF614,
UBE2V2, LOC648987, IP6K1, MIR4479, SBDS, SLC35F2, ANG, PITPNB, ZNF502, PPP1R3D, TMEM128, TRAF2, PRDX6, TERF1, CLN6, AARS1, GPR150, ANK2, HERC6, NUDC, VWA5A, PLA2G12A, ZCRB1, DECR1, SORBS2,
QSER1, NIPBL, GPR52, CNOT10, TP53, DOK5, POLR3B, RWDD1, FAAP24, PARD3B, PIBF1, HLA-H, VPS33B, AEBP2, OSTM1, TOM1, SLC35F5, OGFOD1, EML5, ATRX, RAB23, CTRL, TMEM267, ZNF717, TUBGCP3,
DMXL1, IL36R, TSNAX-DISC1, ZFP28, KIAA1143, CCDC134, PRPF38A, SYNCRIP, DPY19L2P4, PLAC9, CIDECP1, CTNNAL1, TJP2, TRAPPC13, DDX11L2, SHARPIN, STX8, KRT222, CYP4F24P, BTBD3, FZD6, RPH3AL, THAP2, ZNF713, RANBP2,
PLEKHM3, SGMS1, LLPH, CES5A, ZNF667, SNU13, LMF2, CARNMT1, FBXO4, PARP14, AK7, BORA, DDHD1, ERCC6, ZBTB41, TBC1D8, HCAR1, CREB1, UBR3, RFPL2, HSPA4L, CEP89, KCNH7, ZNF230, SHISAL1,
ICE1, KLHL20, NELFA, ZNF780A, WIZ, GALNT12, VRK2, DNAJC25-GNG10, IGFBP6, ADNP, SOX9, TGIF2, PNPT1, LARS1, PCSK4, EXOC4, GJC3, C11orf87, SNORA81, ZNF606, ZCCHC10, LINS1, FPR1, WHAMM, APAF1,
ZNF14, CPNE8, CRYBG1, LOC100128288, ACTR2, ZFP1, RRP15, TTBK2, BLOC1S5, NUB1, PJA2, AP1AR, NPM1, TASP1, TTLL6, DGCR6L, TXLNG, KCNAB3, ZNF334, CCDC50, RAB3C, HSPBP1, AURKA, NSA2, NDUFS5,
TICAM2, ZNF660, DYNLRB2, NUBPL, EMC3, HPF1, LOC100630923, LOC728613, NUDT16L2P, XRN1, NUSAP1, ABCA11P, ZBED5, KRABD4, LRFN1, REL, ABCA7, MOAP1, RBM47, IFT80, RGS5, POM121C, CLNS1A, COL27A1, GNL3L,
FGFR1OP2, RARS1, FASTKD1, VRK3, EPB41, TMX2-CTNND1, ZNF26, VTRNA2-1, TMEM230, RTP4, NKIRAS1, TLK2, LINC00467, CD109, PET100, IL17RD, IFT43, RNF34, CMSS1, RNF19A, SAYSD1, SLC25A5-AS1, GTF3C4, ERICH6, PHOSPHO2-KLHL23,
NCOR1, RAB3GAP2, PMF1, RTF1, DYNC2H1, PTBP1, ZNF875, PRKDC, TMTC2, GLS2, LHFPL3, CCDC112, SDAD1, WDHD1, TNFRSF9, FABP6, NDFIP1, STK38L, KRT10-AS1, PEG10, GAPVD1, TENT2, NNMT, PARVG, EIF2S3,
GRB10, GRM5, CNGA4, MAK16, YIPF6, LANCL2, ZDHHC6, GAS2L3, MT1JP, PGM2, SCFD1, CABYR, GOLGA1, ZNF829, CRELD1, BTBD10, RNF150, ORC1, COIL, RNASE4, BRCA1, ERN1, ACSL4, CANX, TTC7A,
ERP44, NUF2, LOC554206, LRP2, TLR3, ZNF138, TRPC4AP, SEC61G, TMPO, IL27RA, ULK4, DENND6A, SIRAL2, RSAD2, HCG25, BBS4, ANKRD31, CHAMP1, LOC643770, PXT1, PDCD6, NFKBIA, LOC286059, MTX2, GABRG2,
FAM162B, GTF2F2, TBC1D32, TMEM33, ZNF671, MED19, SNORA21, TUSC3, RUBCN, PBXIP1, KCTD6, PTPDC1, GABRG1, H4C8, PEX11A, TXLNGY, TLE4, FIGNL1, MEX3C, ANKRD18B, PNO1, GDAP2, HEXB, BTN2A3P, CCNT2,
TTC23L, NWD1
